Disease: Pilomyxoid astrocytoma
Species: Homo sapiens
Database: Orphanet rare diseases and associated genes
Identifier: ORPHA:251615
Parent terms: is a Pilocytic astrocytoma

Associated genes (7):
- BRAF (B-Raf proto-oncogene, serine/threonine kinase): disease-causing somatic mutation(s), PMID:22159586 PMID:21190184 | part of a fusion gene, PMID:22159586 PMID:18974108
- FGFR1 (fibroblast growth factor receptor 1): disease-causing somatic mutation(s), PMID:23817572
- KIAA1549 (KIAA1549): part of a fusion gene, PMID:22159586 PMID:18974108
- KRAS (KRas proto-oncogene, GTPase): disease-causing somatic mutation(s), PMID:22159586 PMID:21424530 PMID:19373855
- NTRK2 (neurotrophic receptor tyrosine kinase 2): part of a fusion gene, PMID:23817572
- RAF1 (Raf-1 proto-oncogene, serine/threonine kinase): part of a fusion gene, PMID:22159586 PMID:19363522
- SRGAP3 (SLIT-ROBO Rho GTPase activating protein 3): part of a fusion gene, PMID:22159586 PMID:19363522
